Organism: Homo sapiens
Source: miEAA, GO Annotations indirect mature

microRNAs (59):
- hsa-miR-7704
- hsa-miR-6880-5p
- hsa-miR-6748-3p
- hsa-miR-4701-3p
- hsa-miR-3195
- hsa-miR-942-5p
- hsa-miR-6745
- hsa-miR-548aj-3p
- hsa-miR-124-3p
- hsa-miR-548ac
- hsa-miR-6807-5p
- hsa-miR-4483
- hsa-miR-580-3p
- hsa-miR-7155-5p
- hsa-miR-6756-5p
- hsa-miR-4731-5p
- hsa-miR-6887-3p
- hsa-miR-615-5p
- hsa-miR-548ah-3p
- hsa-let-7a-5p
- hsa-miR-1262
- hsa-miR-548z
- hsa-miR-153-5p
- hsa-miR-548x-3p
- hsa-miR-3679-3p
- hsa-miR-4766-5p
- hsa-miR-4446-5p
- hsa-miR-8071
- hsa-miR-125b-5p
- hsa-miR-6741-5p
- hsa-miR-548j-3p
- hsa-miR-6766-5p
- hsa-miR-7151-3p
- hsa-miR-548d-3p
- hsa-miR-6795-3p
- hsa-miR-214-5p
- hsa-miR-6792-3p
- hsa-miR-548h-3p
- hsa-miR-4691-5p
- hsa-miR-4659b-3p
- hsa-miR-27b-3p
- hsa-miR-4279
- hsa-miR-6826-3p
- hsa-miR-548am-3p
- hsa-miR-548ae-3p
- hsa-miR-2861
- hsa-miR-6735-3p
- hsa-miR-363-5p
- hsa-miR-548aq-3p
- hsa-miR-122-5p
- hsa-miR-4659a-3p
- hsa-miR-548bb-3p
- hsa-miR-504-3p
- hsa-miR-1293
- hsa-miR-6749-5p
- hsa-miR-3165
- hsa-miR-1250-3p
- hsa-miR-4438
- hsa-miR-6736-5p

microRNA set: calcitriol binding (GO:1902098)
